Organism: Homo sapiens
Source: DSigDB
Evidence: PubChem bioassay activity

Targets (1):
- NFE2L2 (NFE2 like bZIP transcription factor 2): Ratio Potency (uM) 17.5448 uM

Compound: DIETHYL MALEATE
